Organism: Homo sapiens
Source: Harmonizome dataset Pathway Commons Protein-Protein Interactions
Set type: interacting protein
Association: protein-protein associations from low-throughput or high-throughput protein-protein interaction data
Measurement: association by data aggregation

Genes (17):
- ATG7 (autophagy related 7)
- MAP1LC3C (microtubule associated protein 1 light chain 3 gamma)
- ATG3 (autophagy related 3)
- FN1 (fibronectin 1)
- NID1 (nidogen 1)
- UBC (ubiquitin C)
- APP (amyloid beta precursor protein)
- APOBEC3B (apolipoprotein B mRNA editing enzyme catalytic subunit 3B)
- ATG16L1 (autophagy related 16 like 1)
- VTN (vitronectin)
- ATG5 (autophagy related 5)
- HECW2 (HECT, C2 and WW domain containing E3 ubiquitin protein ligase 2)
- GABARAP (GABA type A receptor-associated protein)
- SDC1 (syndecan 1)
- HNRNPA2B1 (heterogeneous nuclear ribonucleoprotein A2/B1)
- TFCP2 (transcription factor CP2)
- WWOX (WW domain containing oxidoreductase)

Gene list: LACRT
lacritin. The protein encoded by this gene is highly expressed in the lacrimal glands and localized primarily to secretory granules and secretory fluid. It augments lacrimal acinar cell secretion, promotes ductal cell proliferation, and stimulates signaling through tyrosine phosphorylation and release of calcium. [provided by RefSeq, Jul 2008] (NCBI Entrez Gene Database, 90070)
Link: http://www.ncbi.nlm.nih.gov/gene/90070
